# intracellular iron ion homeostasis

Organism: Dictyostelium discoideum
Source: Gene Ontology annotations
Aspect: biological process
Evidence codes: IBA biological aspect of ancestor; IDA direct assay; IEA electronic annotation; IMP mutant phenotype; ISS sequence or structural similarity; TAS traceable author statement

A homeostatic process involved in the maintenance of a steady state level of iron ions within a cell.

Genes annotated directly (6):
- fxn (hypothetical protein): acts upstream of or within, ISS | involved in, IEA
- DDB_G0275815 (natural resistance-associated macrophage protein): involved in, IMP PMID:22992462; IBA
- DDB_G0279437 (DOMON domain-containing protein): involved in, TAS PMID:35550931
- DDB_G0270284 (DOMON domain-containing protein): involved in, IDA PMID:35550931
- DDB_G0290027 (bolA family protein): involved in, IEA; IBA
- DDB_G0283271 (DOMON related domain-containing protein): involved in, IMP PMID:35550931

Genes annotated directly: involved in, IBA (5):
- DDB_G0275555 (glutaredoxin family protein)
- nramp1 (natural resistance-associated macrophage protein)
- abcB5 (ABC transporter B family protein)
- DDB_G0283003 (hypothetical protein)
- aco1 (aconitate hydratase)

Identifier: GO:0006879
Synonyms: cellular iron ion homeostasis
Parent terms: is a intracellular monoatomic cation homeostasis; is a inorganic ion homeostasis
